hidradenitis suppurativa
Mus musculus, Alliance of Genome Resources disease annotations

A hidradenitis that is characterized by chronic inflammation of the apocrine sweat glands, has symptom painful nodules, abscesses, sinus tract formation, scarring, erythema, pruritis, and pain, and has material basis in chronic inflammation of the apocrine sweat glands leading to recurrent folliculitis and an accompanying immune response that worsens inflammation.

Identifier: DOID:2280
Synonyms: acne inversa; acne inversas; suppurative hidradenitis
Parent terms: is a hidradenitis; is a Bacterial Skin Diseases; is a Suppuration
Evidence codes: IEA electronic annotation

Associated genes (6):
- Cd163 (CD163 antigen): marker via orthology, IEA based on CD163 (Hsa)
- Lcn2 (lipocalin 2): marker via orthology, IEA based on LCN2 (Hsa)
- Ncstn (nicastrin): implicated via orthology, IEA based on NCSTN (Hsa)
- Psen1 (presenilin 1): implicated via orthology, IEA based on PSEN1 (Hsa), psen1 (Dre)
- Psenen (presenilin enhancer gamma secretase subunit): implicated via orthology, IEA based on PSENEN (Hsa)
- Tnf (tumor necrosis factor): implicated via orthology, IEA based on TNF (Hsa)
